Organism: Homo sapiens
Source: miEAA, NPInter mature

microRNAs (1):
hsa-miR-106a-3p

microRNA set: AC009501.4
